polyubiquitin modification-dependent protein binding
Danio rerio, Gene Ontology annotations

Binding to a protein upon poly-ubiquitination of the target protein.

Identifier: GO:0031593
Parent terms: is a modification-dependent protein binding
Child terms with annotated genes: K48-linked polyubiquitin modification-dependent protein binding (3); K63-linked polyubiquitin modification-dependent protein binding (9); K6-linked polyubiquitin modification-dependent protein binding (1)
Aspect: molecular function
Evidence codes: IBA biological aspect of ancestor; IEA electronic annotation; ISS sequence or structural similarity

Genes annotated directly (8):
- abraxas1 (abraxas 1, BRCA1 A complex subunit): enables, ISS; IBA
- abraxas2 (abraxas 2, BRISC complex subunit): enables, IBA
- afg2b (AAA ATPase AFG2B): enables, IBA
- babam2 (BRISC and BRCA1 A complex member 2): enables, ISS
- bag6l (BCL2 associated athanogene 6, like): enables, ISS; IBA
- rad23ab (RAD23 homolog A, nucleotide excision repair protein b): enables, IEA
- rad23b (RAD23 homolog B, nucleotide excision repair protein): enables, IBA; IEA
- vcp (valosin containing protein): enables, IBA

Further genes annotated to more specific terms (12):
ikbkg mindy1 mindy2 optn otud7b rnf168 rnf169 tab2 tnip2 ubxn1 uimc1 zranb1b
